A204
Homo sapiens, Harmonizome dataset CCLE Cell Line Gene Expression Profiles

Set type: cell line
Association: gene-cell line associations by differential expression of gene across cell lines
Measurement: gene expression by microarray

High expression (400):
CRH, ANGPTL1, M1AP, JAM2, ALDH8A1, PART1, ADHFE1, RTL9, MPPED2, FIBIN, MCHR1, TRDN, PEG3-AS1, ITGA10, PEG3, FGFBP2, MMP16, GNG2, PARP3, MEOX2, MRPL39, B3GNT7, TFB1M, SCARB1, WWP2,
TMEM220, DNER, SORBS2, BMERB1, RSU1, GPX7, SCLT1, FNDC3A, PRND, CBX6, SLC35F4, CLDN20, HHLA2, TRPM3, EDN3, OTP, GRIA2, PRKG1, COL11A1, AMMECR1, MALSU1, PSMB7, TIAM2, BTD, LINC00158,
NUMB, MGP, PENK, SLC25A17, PLAA, CCKBR, LOC643923, RSPO2, PLCD4, MMUT, PTCHD4, KAZALD1, IFT57, MAMSTR, DHH, NPFF, COL26A1, HACL1, NOTCH4, IL1R1, NRN1, RRS1, NEBL, SLC25A22, BMP6,
CLVS2, CADM2, CUBN, HPD, NOX3, COL9A1, CBLN2, CD207, GABRD, CASTOR1, PDGFRL, MAGI2, UNC5C, KIF13B, RBM43, DCDC1, SLC45A1, C4orf33, TNRC6A, TPGS1, HAAO, RIOX1, GRIK1, NCAM2, C2orf69,
KCND1, FAM43B, PRRX1, BAALC, VXN, KRR1, FBXO27, MYBL1, LINC00305, DNAH12, RAPGEF2, LRRC58, SH3KBP1, NAA30, GPC6, GPR135, LOC339975, TARBP1, MOV10, GLIS3, FARS2, HABP4, DGKB, SUGT1, FGFR1,
CP, GABRA5, PCDHGA11, LXN, RSPH9, SPTSSA, TPTE2P6, ARHGAP5, NREP, GNB4, ARL9, RPL10, IQSEC2, CA11, FIP1L1, ADGRL1, KIFAP3, GRK5, AP3B1, PLCD1, NPHP3, ACTRT3, STXBP3, PCDHB14, SIDT2,
OLFML2B, TLR3, CSTF2T, NKAIN3, CNTNAP1, ZNF425, BAALC-AS2, HGF, APPL1, GCNT4, MGAT2, CDH8, ARMH4, MICU3, FLRT1, ELMOD1, ARHGAP21, AKAP6, APOBEC3C, SUSD5, FLT3LG, IL12A, PRMT3, SIX1, APOBEC3F,
PITPNC1, ENKUR, ZIM2, LURAP1, XXYLT1, CTSO, FGFBP3, PC, ART4, CRHBP, DMRT3, EXTL1, FGFBP1, HCAR1, CDC50B, ETV1, LOC730101, GPR3, LHX2, ZMYND10, C14orf39, CARD19, GLIPR1L1, SLC24A4, TMEM131,
CHD9, HSPA6, SNTB2, DIRAS2, SEMA4F, PSMG4, ZDHHC2, CALM3, H2BC1, RNPC3, HOXC8, ITIH5, POGLUT3, ST8SIA4, KCNA4, LOXL3, INAFM1, MOGS, IDH3G, RGS17, REEP3, NR6A1, BCLAF3, SNAPC2, CYP27A1,
PCDH10, TUBB1, CA14, STK40, CAVIN3, ARHGAP28, DLK1, BCL7C, POGLUT2, DNM3OS, HFE, ZNF771, PAPPA, GLT8D1, P3H3, ANKRD45, FAM107A, SCFD2, TLCD2, IL1RAPL1, RAD18, BBS10, ARHGAP5-AS1, TBX2, RIPK2,
CATSPERE, NPAS3, PROC, SCG2, KANK1, LYPD6B, CYP11A1, GBE1, NDFIP1, THBS3, C1orf54, GNAS, DSTN, PRNP, CHST6, MYH15, DZIP1L, CCNQ, AMD1, IL11RA, BEAN1, PIAS3, AP2B1, DNAJC5B, SOCS2,
S1PR5, ZFP64, PCDHB16, SMAD6, LINC00189, FOXL2, NF2, HIPK2, APP, FRY, NME4, PCGF1, CIB2, RPE65, UBLCP1, RPS6KA3, NBEA, LINC01554, FBXO2, PCSK1, IFT74, NFU1, PKIG, ERCC1, S1PR3,
FNDC7, PCDHA6, PLPPR3, BLTP3B, ELANE, SCRG1, TANC2, ALDH7A1, G6PC3, MOSMO, TPD52L1, CRAT, TXNDC15, TOM1L2, CDH19, STC1, TNFRSF19, CYP27C1, DIPK2A, DAB2, B4GALNT1, SOX5, LAMA2, USP51, PPFIBP1,
DLGAP1, SOX6, C1R, PTGER4, DIO3, NHSL1, SEC24B-AS1, COL2A1, STK32B, MTM1, KCNIP1, GSC, IL36R, ADSS2, TOB2, MBNL2, EFCAB5, C5orf15, PDE4D, REV3L, TULP3, CASP7, MMP20, BCKDHB, SHISA5,
SPATA2L, KCNMB4, D2HGDH, GALT, RTEL1-TNFRSF6B, ZDHHC1, SOCS6, DTD2, FAM47C, SLC27A1, CRY1, VAX2, FKBP11, GZMB, CCDC184, CFAP95, IL17F, CREM, SGCZ, PEDS1, CHM, ALG14, CLEC4F, HSCB, LIN37,
SCARA5, CDC42EP5, PRUNE2, RTN2, ISYNA1, ZNF471, SERHL2, MEOX1, PTPA, AZU1, RFC3, BOLA3-DT, LYPD6, PDE12, ZIC2, ANK2, RYR3, PACSIN3, PPP2R3B, SHISA4, HYAL2, POFUT4, IDNK, MMP17, IFI35

Low expression (162):
PPP3CA, AFTPH, WDR26, ZNF252P-AS1, ANKZF1, C1GALT1, DKFZP586I1420, MXD1, PIK3R1, OXR1, LOC645188, ANKS1A, GK2, OSBPL2, ZSCAN16, PARD3B, RNF186, PHLPP1, SLC38A9, LYST, ZNRF2, SNX11, ANKRD13A, SMARCB1, SERP1,
IFRD1, MARCHF9, MAGI3, FLJ21369, RNASEL, DENND11, IGSF11-AS1, CBLB, JMJD8, ZNF664, USP20, NEK7, TMC2, LOC100506388, TXNDC16, DSCR8, CDC42SE1, GAS2, SVOP, COASY, LOC100505549, FSHR, LRRC74A, ABLIM1, CHD7,
EXOC6, HERC3, IPO8, PDLIM5, TRAPPC14, HOXD12, MAP3K1, PYY2, ITSN2, KBTBD8, BOLA1, C1orf162, ATP1A1, ARL15, LRRC8D, KLHL26, LIPC, SIM2, FAM107B, CPEB4, AFF1, SOX4, ATP2B1, FAM91A1, ZNF592,
ROS1, LCLAT1, CCDC71L, WBP2, DVL3, STAU2, BET1, MAGI1, OSBPL3, CCDC93, EFL1, ABL2, SCT, ITPRID2, FOXP1, POC1B, CCL7, HAGH, BCL2L14, FAM199X, MARCKS, KIRREL3, CD58, EPAS1, PODXL,
DUS1L, CDC42EP3, STIM2, NFKBIA, ZFAT, C9orf72, FAM234B, CABLES1, IRS2, FOXP1-IT1, MRS2, RAB30, GATA4, CD1B, USP53, ZHX2, KRTCAP3, IGF1R, MYL1, SLAMF7, ARHGAP26, ZNF320, AK9, FOXR1, MMP26,
FANCF, SIPA1, SEL1L3, TXNIP, JTB, TLE3, RAB5B, MAP3K5, ATXN8OS, HBE1, NOD2, KLHL24, TMC1, CASP5, MOSPD1, WWC3, RBM20, SH3RF1, EPS8, CD55, DUSP6, IL4R, CUL9, GLUL, SLC9A8,
PDLIM1, ZNF701, MXI1, GHDC, RAB21, GALP, RNF44, DLG1, NEDD4L, TBC1D22B, MACO1, CHCHD5
